# Systemic bacterial infection

Organism: Homo sapiens
Source: DisGeNET, all sources
Class: Disease or Syndrome

Score below 0.1, mostly text-mined (9):
- CRP (C-reactive protein)
- CALCA (calcitonin related polypeptide alpha)
- CASP1 (caspase 1)
- IL6 (interleukin 6)
- ITGAL (integrin subunit alpha L)
- ITGAM (integrin subunit alpha M)
- ITGB2 (integrin subunit beta 2)
- IL37 (interleukin 37)
- CCR2 (C-C motif chemokine receptor 2)

UMLS: C4285778
